Organism: Xenopus tropicalis
Source: Gene Ontology annotations
Aspect: biological process
Evidence codes: IBA biological aspect of ancestor

Genes annotated directly (3):
- edn1 (endothelin 1): involved in, IBA
- edn3 (endothelin-3): involved in, IBA
- edn2 (endothelin 2): involved in, IBA

GO term: regulation of systemic arterial blood pressure by endothelin
The process in which endothelin modulates the force with which blood passes through the circulatory system. Endothelin is a hormone that is released by the endothelium, and it is a vasoconstrictor.
Identifier: GO:0003100
Parent terms: is a regulation of systemic arterial blood pressure by hormone
